PMC4372481-pone.0122462.s006.xlsx-Up-regualted In res-Unnamed 1
Homo sapiens, Enrichr library Rummagene signatures

Study: PMC4372481
Set type: gene sets mined from supplementary tables of open-access papers
Resource: https://rummagene.com/

Labelled up (500):
AARS1, ABCC2, ABCG1, ABL2, ABLIM1, ACADVL, ACTG1, ACTN1, ADRB2, AHCY, AJUBA, AK2, AKAP12, AKR1B1, ALAS1, ALDH1L2, ANKRD11, ANXA1, ANXA3, AP2B1, APP, ARCN1, AREG, ARF4, ARHGAP29,
ARHGEF2, ASNS, ASPH, ATF4, ATP2A2, ATP2B4, ATP5F1B, ATXN2L, BCAR3, BCL2L1, BMAL2, BRD2, BSG, CALD1, CALR, CALU, CAMSAP2, CANT1, CANX, CAP1, CAPG, CAV2, CAVIN1, CBLC, CBS,
CCL5, CCNB1IP1, CCND2, CCT4, CD44, CD55, CD9, CDCP1, CDKN1A, CEBPB, CEBPG, CLIC4, CNN2, COL17A1, COL7A1, COPA, COX4I1, CSNK1A1, CSTA, CSTB, CTAGE1, CTAGE15, CTAGE4, CTAGE6, CTAGE8,
CTAGE9, CTNNAL1, CTNNB1, DBN1, DDX21, DDX3X, DERL1, DESI2, DGKA, DKK1, DNAJB9, DNAJC10, DNAJC3, DNM1L, DSP, DST, DUSP6, DUSP7, E2F7, EDEM1, EEF1A1, EEF1A1P5, EEF1B2, EEF1G, EEF2,
EFNB1, EGFR, EHBP1, EHD2, EIF1, EIF2S2, EIF3A, EIF3D, EIF3E, EIF3K, EIF4B, EIF4EBP1, EIF4H, ELL2, ELOVL1, EML2, EPRS1, ERCC1, ERRFI1, ESRP1, ESYT1, ETS1, FABP5, FABP5P3, FARSA,
FAU, FBL, FBLIM1, FBXO27, FEZ1, FHL1, FKBP4, FLNA, FMNL2, FN1, FOSB, FOSL1, FSCN1, FTL, FXYD3, G3BP1, GCLC, GDF15, GDI1, GFPT1, GJB3, GM2A, GNB1, GNG12, GOT1,
GPI, GPT2, GPX1, GRB10, H1-0, HAS3, HECTD1, HERPUD1, HIPK2, HK1, HK2, HMGA1, HMGA2, HNRNPA1, HNRNPA1L2, HNRNPA1L3, HNRNPC, HNRNPCL1, HNRNPCL2, HNRNPCL4, HSP90B1, HSP90B2P, HSPA1A, HSPA1B, HSPA5,
HSPA9, HUWE1, HYOU1, IARS1, IER2, IER3, IER5, IFIT1, IFIT1B, IFIT2, IFIT3, IL1A, IL6ST, IMPDH2, IRF6, ISG15, ITCH, ITGA2, ITGA6, ITGB1, ITGB4, ITPR3, JAG1, JMJD1C, JUNB,
KCNG1, KDM4A, KHNYN, KIAA1191, KIF5B, KLF7, KRT14, KRT16, KRT17, KRT5, KRT6A, KRT6B, KRT6C, LAD1, LAMA3, LAMB3, LAMC2, LARP1, LGALS1, LIMA1, LMO7, LONP1, LRRC8A, LRRFIP1, LTBR,
LYPLA1, MACF1, MANF, MAP1B, MAP1LC3B, MAP1LC3B2, MAP4, MAP4K4, MAPK6, MCL1, MDH2, MEPCE, MET, MIA2, MICAL2, MKNK2, MLF2, MMP1, MMP14, MNDA, MORF4L2, MT1X, MT2A, MTHFD2, MTSS1,
MXD1, MYADM, MYL12A, MYL12B, MYOF, NACA, NAMPT, NAP1L1, NARS1, NDRG1, NDUFB9, NECTIN1, NET1, NEURL1, NIBAN1, NOLC1, NOP2, NOP53, NPM1, NQO1, NRG1, NUCB1, OASL, ODC1, PABPC1,
PABPC3, PCK2, PDCD11, PDCD5, PDIA4, PDLIM7, PDP1, PFDN2, PFKFB3, PFKP, PHB2, PHGDH, PHLDA1, PHLDB2, PICALM, PKP1, PLEKHG5, PLP2, PNP, POLR2A, POMGNT1, PPA1, PPP1R10, PPP1R13L, PPP1R15A,
PPP4R1, PRDX1, PRMT1, PRMT5, PRNP, PRRC2A, PSAT1, PTBP3, PTGS2, PTHLH, PTMS, PTP4A1, PTPN12, PTPRF, PVR, PYCR1, PYGB, PYHIN1, RAB31, RAB38, RAB3B, RAB6A, RAB6C, RAB6D, RACK1,
RAI14, RHOA, RPL10A, RPL11, RPL12, RPL13, RPL13A, RPL14, RPL15, RPL17, RPL18, RPL18A, RPL19, RPL22, RPL23, RPL23A, RPL26, RPL26L1, RPL27, RPL27A, RPL28, RPL29, RPL3, RPL30, RPL31,
RPL32, RPL36, RPL36A, RPL37, RPL37A, RPL37AP8, RPL38, RPL39, RPL4, RPL5, RPL6, RPL7, RPL7A, RPL9, RPS10, RPS11, RPS12, RPS14, RPS15, RPS16, RPS17, RPS18, RPS19, RPS20, RPS21,
RPS23, RPS24, RPS25, RPS27, RPS27A, RPS28, RPS3, RPS3A, RPS4X, RPS5, RPS6, RPS8, RPS9, RPSA, RPSA2, RSL24D1, RTN4, RUVBL2, S100A11, S100A14, S100A6, SACK1A, SEL1L, SEMA3C, SEPHS2,
SERINC2, SERP1, SERPINB5, SERPINE1, SERPINE2, SETX, SFN, SFPQ, SH3BGRL3, SH3PXD2A, SHC1, SHMT2, SIK1, SINHCAF, SLC16A1, SLC1A5, SLC25A3, SLC25A5, SLC2A1, SLC2A14, SLC2A3, SLC38A1, SLC38A2, SLC39A14, SLC3A2,
SLC4A7, SLC7A1, SLC7A11, SLC7A5, SLC7A8, SLK, SND1, SNRPD2, SPATS2, SPIRE1, SQOR, SQSTM1, SRGAP1, SRSF6, SSH1, STC2, STRAP, SUPT5H, SYVN1, TARS1, TCEA1, TCOF1, TEP1, TGFA, TMSB10,
TMSB4X, TNC, TNFRSF10A, TNFRSF10B, TNFRSF10C, TNFRSF10D, TNNT1, TNS4, TOMM20, TOP1, TP63, TPBG, TPD52L2, TPM4, TPT1, TPT1P8, TRAM1, TRIB3, TRIM25, TRMT112, TSC22D1, TUBA1C, TUBB3, TUBB6, TXN,
UBA52, UBC, UBE2H, UBE2S, UNC13A, UPP1, UQCRC1, UQCRH, UQCRHL, USO1, USP9X, VDAC2, VEGFA, WARS1, XBP1, XPOT, YAP1, YARS1, YBX3, YME1L1, YWHAZ, ZC3HAV1, ZNF146, ZNF281, ZYX
